Organism: Homo sapiens
Source: ChEA3 tissue library, colon
Content: genes co-expressed with the factor in samples of this tissue

Co-expressed genes (300):
GBX2, RGS20, FZD2, CDR2L, LPAR3, ADGRB2, PRRX2, RP11-100G15.7, AHRR, GPC1, SRRM3, MEIS3, LCE2C, LYAR, F3, TNFRSF12A, PLAU, DNMT3B, GPR3, FAM171A2, GLIS2, NAT14, CDH24, C1QL4, FTSJ3,
KLHL29, UHRF1, TMEM132A, KLC2, ANKRD13B, AEN, DPF1, BTRC, SLC41A1, POLR3D, NME1, NT5C3B, GPR37, LCE2A, BRSK1, KRTAP4-12, SLC39A6, GTPBP4, KRTAP2-1, LCE2B, STIP1, KIFC1, REEP2, CBX1, PARP2,
LYPD1, EXOSC9, CDC6, ASIC1, FGFRL1, DBN1, DUSP14, DNMT1, TUBB, BMERB1, SPINDOC, FOXL1, PGBD1, PFKP, KIF2C, PLEKHN1, SHCBP1, NLGN2, CHAC1, MPP3, NOC2L, TAFA3, NSG1, UTP4, SALL1,
CDK2, DIRAS1, CCT8, HCN4, STMN1, SHOX2, CAMK2N2, B4GALNT1, CBX2, PRMT1, TGM1, DHX30, TUBB4A, SYNGR1, PTK7, UCN2, PLPP4, TOX2, PAX2, ZNF48, SLC14A1, ERFE, NCAPG, CCT2, RP11-5P18.10,
FOXD4, PLA2G12AP1, CCNE1, MTHFD1L, GABRQ, POP1, TYMS, KIF23, METAP2, FAM241B, CHAF1A, SSRP1, OTX1, PSMC3IP, PCDH18, FZD6, WNT7B, TNNT1, FSCN1, DBNDD1, ILF2, TBX2, NKD2, WNT5B, HS6ST1,
ARID3C, EZH2, BTG3, TMEM158, KRT34, KPNA2, CCT7, LLGL1, XPO5, RP13-685P2.7, TP73, LMX1B, DBIL5P, GPATCH4, RP11-673C5.1, POMGNT2, ADAMTS19, ADAMTSL5, HOXC9, TMEM221, AATF, USP46, CGB7, GAMT, RP11-155G14.5,
DNAJC6, SMIM13, ATXN10, MCM10, ABHD10, SRP68, SLC27A6, MTNAP1, PERM1, DISP3, TUBG1, CTD-2228K2.1, EXTL2, POLR3H, UTP18, KPNB1, POLR3G, KRTAP17-1, RNF182, SF3B2, RUVBL2, LRRC42, B3GALNT1, SAE1, TNPO2,
EME1, KDM1A, AJUBA, HBBP1, TMEFF1, EBNA1BP2, ACTG1, KISS1, BDNF, EEF1A2, FRMD5, CCT3, YWHAG, PRMT5, CTPS1, NUP188, UBE2O, TRMT112, CDCA8, PRC1, AL031664.1, DYNC1LI1, PDCL2P2, GNL2, PFN2,
SYPL2, LL0XNC01-240C2.1, QSOX2, PLAT, PAK6, CADM4, SLC4A3, CHST3, ENTR1, MCIDAS, CBARP, PINX1, NASP, NAB2, GBX1, NKX6-1, ALKBH2, NALF2, AC068134.10, CLSPN, CDCA5, RTN4RL1, ALYREF, SLC25A32, ULBP1,
SIX1, CEP55, TMSB15A, NR2F1, BEX3, LMNB2, MCM3, SNRPB, ERCC2, NOP2, LGALS1, SUMO2, PRDX1, COL1A1, CHD5, MGAT5B, EXO1, NT5DC2, PGD, KHSRP, BMS1, BYSL, P3H3, E2F3, FOXD4L1,
PRPF4, PPAT, ABCC4, DDX46, ZIC2, FDXR, RFC4, CCNB1, TSR1, MAGEB2, LHX5, XRCC6, VARS1, PRR36, CACYBP, RUMY3, TRIM37, RPA1, GCSH, PBK, RRP1B, UBFD1, NAT9, LYG1, CPNE7,
MRPS23, CSPG5, FAF2, AC108463.2, PA2G4, KNSTRN, PAK1IP1, HJURP, PPIL1, ABCF2, PCGF6, PLXNA1, CCDC137, APLP1, NUCLEOLIN, PPP1R1C, CASKIN1, HMGXB4, NCAPG2, MPP2, NAT10, RACGAP1, MCM6, STMN1P2, RAD54L

Transcription factor: TFAP2A (transcription factor AP-2 alpha)
